determination of pancreatic left/right asymmetry
Macaca mulatta, Gene Ontology annotations

Determination of the asymmetric location of the pancreas with respect to the left and right halves of the organism.

Identifier: GO:0035469
Parent terms: is a determination of left/right symmetry; part of pancreas development
Aspect: biological process
Evidence codes: IEA electronic annotation

Genes annotated directly: involved in, IEA (4):
CCDC39, DNAAF1, NPHP3, ZIC3
